# Shank2

Organism: Mus musculus
Source: miEAA, miRTarBase mature

microRNAs (4):
- mmu-miR-9-5p
- mmu-miR-297a-5p
- mmu-miR-451a
- mmu-miR-758-3p
